medial orbital gyrus, left
Homo sapiens, Harmonizome dataset Allen Brain Atlas Adult Human Brain Tissue Gene Expression Profiles

Set type: tissue
Association: gene-tissue associations by differential expression of gene across tissues
Measurement: gene expression by microarray

High expression (69):
- POM121L8P (POM121 transmembrane nucleoporin like 8, pseudogene)
- CLDN20 (claudin 20)
- C5orf34 (chromosome 5 open reading frame 34)
- BHMT (betaine--homocysteine S-methyltransferase)
- PRAP1 (proline rich acidic protein 1)
- SP8 (Sp8 transcription factor)
- KLK5 (kallikrein related peptidase 5)
- LINC01140 (long independently transcribed non-coding RNA 1140)
- TIMM10 (translocase of inner mitochondrial membrane 10)
- TNFSF13B (TNF superfamily member 13b)
- SLC39A4 (solute carrier family 39 member 4)
- SMIM24 (small integral membrane protein 24)
- FGF22 (fibroblast growth factor 22)
- MTCH1 (mitochondrial carrier 1)
- MCHR2 (melanin concentrating hormone receptor 2)
- SCARA5 (scavenger receptor class A member 5)
- TFPT (TCF3 fusion partner)
- ETF1 (eukaryotic translation termination factor 1)
- CALHM2 (calcium homeostasis modulator family member 2)
- ARMC10 (armadillo repeat containing 10)
- GPNMB (glycoprotein nmb)
- CCDC68 (coiled-coil domain containing 68)
- CDKN2D (cyclin dependent kinase inhibitor 2D)
- POC1A (POC1 centriolar protein A)
- BAIAP2L2 (BAR/IMD domain containing adaptor protein 2 like 2)
- LYZL4 (lysozyme like 4)
- HTR3B (5-hydroxytryptamine receptor 3B)
- AQP9 (aquaporin 9)
- OVOL2 (ovo like zinc finger 2)
- SLC25A26 (solute carrier family 25 member 26)
- CD5 (CD5 molecule)
- TWIST2 (twist family bHLH transcription factor 2)
- GNB1L (G protein subunit beta 1 like)
- FAM47E (family with sequence similarity 47 member E)
- RTP1 (receptor transporter protein 1)
- CUL9 (cullin 9)
- PTPRF (protein tyrosine phosphatase receptor type F)
- PSMG3-AS1 (PSMG3 antisense RNA 1)
- ARL4D (ARF like GTPase 4D)
- CORO1A (coronin 1A)
- TEX29 (testis expressed 29)
- PPP1R21 (protein phosphatase 1 regulatory subunit 21)
- MOAP1 (modulator of apoptosis 1)
- CFAP410 (cilia and flagella associated protein 410)
- YARS2 (tyrosyl-tRNA synthetase 2)
- WDR46 (WD repeat domain 46)
- TRIM51EP (tripartite motif-containing 51E, pseudogene)
- ANXA8 (annexin A8)
- KRT1 (keratin 1)
- MEDAG (mesenteric estrogen dependent adipogenesis)
- NEK2 (NIMA related kinase 2)
- SYCE1 (synaptonemal complex central element protein 1)
- FADS3 (fatty acid desaturase 3)
- GOLGB1 (golgin B1)
- CGREF1 (cell growth regulator with EF-hand domain 1)
- RTN1 (reticulon 1)
- TRIM51G (tripartite motif-containing 51G)
- TNFRSF14 (TNF receptor superfamily member 14)
- GBA1LP (glucosylceramidase beta 1 like, pseudogene)
- FXYD6 (FXYD domain containing ion transport regulator 6)
- DEFA3 (defensin alpha 3)
- GPI (glucose-6-phosphate isomerase)
- PRNP (prion protein (Kanno blood group))
- ADGRB3 (adhesion G protein-coupled receptor B3)
- MTX2 (metaxin 2)
- DPAGT1 (dolichyl-phosphate N-acetylglucosaminephosphotransferase 1)
- GSG1 (germ cell associated 1)
- DDOST (dolichyl-diphosphooligosaccharide--protein glycosyltransferase non-catalytic subunit)
- CLBA1 (clathrin binding box of aftiphilin containing 1)

Low expression (223):
TMEM255B, PRRG2, FGFR4, KRTAP8-1, ITGAD, ITIH6, CA12, GJA9, COL6A6, RNF212, AMIGO3, NOP14, CLDN6, LHX9, ZNF687, BTN2A3P, LINC02875, PPY2P, TAS2R50, PHF12, PCDHGB7, FUT7, C21orf58, PTPRCAP, DKKL1,
WASHC2C, KRT34, PRDM13, APOBEC3B, HSBP1L1, FLT4, OXT, LEMD2, OR6C74, SLC5A10, LOC284600, SHPK, ACP7, C16orf78, GABRP, XYLT2, MAMSTR, MAGEB1, ANKRD53, APOBEC3D, DCXR, C11orf16, GPR157, TNK1, CAGE1,
SLC5A5, DCAF4L2, KRTAP4-4, FGF21, ZNF570, C4orf33, SECTM1, FCER2, SPDYE2, SIX5, ZNF213, ZNF16, BARHL1, NUTM2E, GAL3ST2, BMP5, CLIC6, MTRR, SCARF1, PRSS56, TXLNGY, SOAT2, SLC4A1, IGFBPL1, MXD3,
TTK, PROSER2, CNGA1, UVSSA, LRRC49, GALP, MCM3, LIM2, CBLC, PROX2, POFUT1, HAND1, ERN2, PLCD1, TXNDC15, CD8B, MGARP, CEACAM22P, TSGA13, PICSAR, TMPRSS7, LONRF3, PRR23A, TMEM72, INTS1,
ADAMTS7P3, CNKSR1, SLC67A2, SLC35G5, FKBP4, ZNF333, ZNF555, H1-2, MYD88, DTX2, TRDMT1, DHTKD1, SEPTIN14, SNHG1, KRTAP13-1, OGDH, ASB10, LEPROTL1, HDHD5-AS1, PRSS53, TRIM61, NOP9, FAM13B, ATP1B4, SLC22A11,
CCDC71, ZNF157, CCDC69, IKZF4, OR2M2, NUDT8, SYT2, TRAPPC3L, PERP, DPRX, KCNJ14, RIPK1, ZNF311, LRRC72, PSMG2, SEMG1, CCDC134, HDGF, NACC2, FLVCR1, HCG9, FGFBP1, CEL, PCDHGB1, ZBTB42,
SERPINB9, GUCY2GP, MPZ, ZXDB, ARID1B, FAM222B, IL22RA2, IZUMO1R, FTSJ3, POLR2J2, F2RL3, SLC6A6, LOC400553, SLC10A1, ZNF474, MNX1, MROH6, DBR1, KCNE5, TAS2R30, CNOT1, DOK3, UPK3B, UBE2E1, ZNF252P,
ESR1, DNAAF3, JAK1, CPS1-IT1, CEP85L, HSPB2, NRK, NCCRP1, ZNF860, SUPT20H, CRYBG2, EHMT1, C11orf21, TP73, GDF6, VPREB1, KRTAP12-1, VSIG10L, ZNF138, RUNX3, LMNTD2, SCP2D1-AS1, RIPPLY1, UBE4A, NOS3,
TRIM42, SLC46A1, SKA2, PRR35, COL27A1, MECP2, TROAP, ZNF565, FERMT3, HOXC5, ZDHHC1, FAM201B, SPHK1, MYEOV, SOS1, EPHA1, LOC401480, MUL1, PRSS57, DAB2, IGF2, KCND1, C1QTNF8
